Organism: Homo sapiens
Source: ChEA3 tissue library, osteoblast
Content: genes co-expressed with the factor in samples of this tissue

Co-expressed genes (299):
HOXA1, HOXC8, HOXA9, HOXA2, HOXC4, HOXC6, AC009336.19, HOXC9, FGF7P1, LLNLF-176F2.1, HOXC5, HOXA3, HOXC10, SH3TC1, HOXA4, NPIPB3, CYP4F35P, NPIPA7, ROS1, RP11-231C14.4, HOXD8, RP11-274B21.2, LYPD6B, HOXD3, HOXA5,
KCNS1, KRTAP1-5, MT-ND4, ANKRD30BP1, SRPK3, LHX9, RPS20P22, SH3BGR, MYPN, HOXD4, NRN1, SKAP2, EGFLAM, GTF2IP20, GOLM1, AC098614.2, MTND2P28, MTND2P9, MTND5P11, GTF2IP13, CCN6, RP11-206L10.2, KCP, PPFIA4, NBEAP3,
MTATP6P1, FAM157A, BARX1, ANKRD20A5P, DUXAP8, RP11-166B2.1, CTSZ, SPAG17, LDHAP4, KRT8P13, RAC2, RP11-85G20.2, EVX1, MT-ATP6, APOL1, FEM1AP2, EEF1A1P5, ICAM2, HMGB1P9, CTB-63M22.1, RHOT1P3, RPL3P4, RP11-212D19.4, DCLK2, NLRP1,
RPS26P34, FTH1P16, RWDD4P2, ZNF728, KRT31, HLA-DPA1, FRG1BP, RPL18AP3, RP11-757O6.6, PPP1R14BP3, HLA-DPB1, LA16C-60H5.7, NKX2-2, MTND4LP30, SKINT1L, ILF2P2, TENT5D, SCN8A, SNRPEP4, RP11-681N23.1, ARHGEF34P, TCEA1P2, ZNF117, VEGFC, KB-226F1.4,
NBPF6, RPS4XP20, CKS1BP3, ATP5MGP2, VN1R2, AC104843.3, RP11-234A1.1, SPDYE5, NFASC, RP3-507I15.1, EEF1A1P11, LDHAP7, ECM1, RP11-51F16.8, IBSP, SPTLC1P1, USP32P3, AC145212.2, RP11-377D9.1, PRR7, RP11-803A13.1, RELN, ASNSP4, HMGN2P23, RP11-481E4.1,
RP11-1012A1.4, ATF6B, DOK1, CD68, AL589743.1, SNRPFP1, RP11-713H12.1, FST, RP11-34P13.15, FERD3L, EEF1A1P16, IQSEC2, IRX3, HMGN2P3, CCDC188, DMRTA2, EP400, CTD-2021A8.3, ILDR2, FDX1P1, GLB1L, RHOT1P1, TNFSF18, AC243587.1, HMGN2P5,
MT-ND5, RBM22P3, SYT12, CCDC89, RP11-334L9.1, NECTIN4, OSBPL3, HCG4, NF1P11, MT-CO1, ZDHHC20P1, GS1-184P14.2, RP11-15H20.2, CCDC158, ADAMTS16, HNRNPDP1, RPL36AP15, RP11-536C10.19, RP1-179P9.3, SRGAP1, CTB-50L17.2, TRIM54, RIPK3, RP11-402P6.12, DDO,
FTH1P2, KLHL2P1, COMP, RAPGEF3, LDOC1, HOXB2, CD4, SPP1, CCL28, CENATAC, DCDC2, SNAPC1, CTB-187L3.1, RP11-67H24.1, RP11-568K15.1, HSPA12A, GOLGA8T, RP3-437C15.1, RP11-543B16.2, MAST3, PLA2G5, RPL36AP39, RP11-496I2.5, JSRP1, RP11-430C1.2,
FTH1P15, SNX18P26, CCDC74A, HNRNPA1P42, RP11-291L22.9, AC024592.12, NPAS1, RPH3AL, TMEM255B, PARP3, PTTG1IP, EGR2, FTH1P8, C3orf80, RPL6P27, AC016582.2, STXBP1, ZNF365, TBX15, TRIM66, MTND6P4, TAOK3, SNRPCP14, VDAC1P9, AC079922.2,
CTD-2244C20.1, RP11-761N21.2, DUXAP9, CRMP1, MTND4P21, SAMD4B, NPIPB11, BAIAP2L1, RP11-934B9.3, RP11-474G23.1, RP11-436H11.1, CD74, ADCY4, MTRNR2L4, MT-ND6, FAHD2P1, FRG2LP, HMGN1P19, MAPK6P2, MTND3P17, MTRF1LP2, NUS1P4, RP3-481A17.1, IGKV1OR-3, HOXA10,
ACTG1P11, ACTG1P2, RP11-137F15.1, MRGPRG, ERV3-1, AC009502.1, RP11-411B10.5, ITPR3, GALNS, RP11-834C11.12, DOK7, MT-ND4L, FAM86HP, VAC14, SEMA3C, ITGB2, RPS16P9, AC009302.2, HOXA6, AC005229.5, MTCO3P18, CTC-512J14.7, SLC14A1, ZNF23, VDR,
MTATP6P24, TRPV2, MED15P6, RCN1P2, CFAP263, HOXD9, DOK3, IL7R, CH507-42P11.8, AJM1, RP11-244H3.4, MT-ND2, NF1P6, VEGFB, FOXI3, GAPDHP70, ABCC3, RPS20P24, AC022210.2, LINC01347, STARD5, RP11-447L10.1, RP11-68I18.2, RP11-158C21.3

Transcription factor: HOXA7 (homeobox A7)
